Organism: Rattus norvegicus
Source: Rat Genome Database disease ontology annotations
Evidence codes: ISO sequence orthology

Genes annotated directly (2):
- Nr3c1 (nuclear receptor subfamily 3, group C, member 1): ISO from CTD PMID:11932321
- Tyro3 (TYRO3 protein tyrosine kinase): ISO from ClinVar

Further genes annotated to more specific terms (39):
Anapc10, Ar, Bmp15, Bmpr2, Bnc1, Chd7, Clpp, Cyp21a1, Dap3, Dhx37, Esr2, Fancl, Fbn1, Fshr, Gpn2, Greb1l, H6pd, Hrob, Hsd11b1, Hsd17b4, Il6st, Mcm9, Mrpl49, Mrps22, Nr2f2,
Nr5a1, Nrxn1, Nsd2, Nup107, Pparg, Psmc3ip, Rspo1, Sohlh1, Sox9, Spidr, Srd5a2, Sry, Wnt4, Zswim7

Disease: 46, XX Disorders of Sex Development
Congenital conditions in individuals with a female karyotype, in which the development of the gonadal or anatomical sex is atypical.
Identifier: DOID:9005851
Synonyms: 46,XX DISORDER OF SEX DEVELOPMENT; 46,XX DSD; female pseudohermaphroditism; female pseudohermaphroditisms
Parent terms: is a disorder of sexual development
Child terms with annotated genes: 46,XX sex reversal (6); Mayer-Rokitansky-Kuster-Hauser syndrome (8); hyperandrogenism (7); 46 XX gonadal dysgenesis (23)
